# Pancreatoblastoma

Organism: Homo sapiens
Source: Enrichr library Rare Diseases GeneRIF Gene Lists
Set type: genes associated with a disease
Resource: https://www.ncbi.nlm.nih.gov/gene/about-generif

Genes (9):
APC, CD99, CLDN5, CLDN7, CTNNB1, POMC, RASSF1, SOX11, TFE3
